Organism: Rattus norvegicus
Source: Rat Genome Database disease ontology annotations
Evidence codes: ISO sequence orthology

Genes annotated directly (1):
- Hnf1a (HNF1 homeobox A): ISO from CTD; ISO from OMIM; ISO from ClinVar PMID:10027594

Disease: familial hepatic adenoma
A hepatocellular adenoma characterized by highly vascularized liver adenomas that has material basis in homozygous or compound heterozygous mutation in the HNF1A gene on chromosome 12q24.31.
Identifier: DOID:0111366
Synonyms: familial hepatic adenomas; familial liver cell adenomas
Parent terms: is a autosomal recessive disease; is a hepatocellular adenoma
